EcR (Ecdysone receptor)
Drosophila melanogaster, TransmiR v3, ChIP-seq

Level 1: binding at a predicted promoter (2):
dme-mir-10404, dme-mir-282
